# calmodulin-dependent protein phosphatase activity

Organism: Canis lupus familiaris
Source: Gene Ontology annotations
Aspect: molecular function
Evidence codes: IBA biological aspect of ancestor; IEA electronic annotation

Catalysis of the reaction: protein serine/threonine phosphate + H2O = protein serine/threonine + phosphate, dependent on the presence of calcium-bound calmodulin.

Genes annotated directly (3):
- PPP3CA (protein phosphatase 3 catalytic subunit alpha): enables, IEA; IBA
- PPP3CB (protein phosphatase 3 catalytic subunit beta): enables, IEA
- PPP3CC (protein phosphatase 3 catalytic subunit gamma): enables, IEA

Identifier: GO:0033192
Synonyms: calcium- and calmodulin-dependent protein phosphatase activity; calcium/calmodulin-dependent protein phosphatase activity
Parent terms: is a calcium-dependent protein serine/threonine phosphatase activity
